Organism: Homo sapiens
Source: GenCC gene-disease validity submissions

Genes (1):
- CYC1 (cytochrome c1): limited (unknown, Labcorp Genetics (formerly Invitae)) PMID:23910460 PMID:27074787; definitive (autosomal recessive, G2P) PMID:23910460

Disease: mitochondrial complex III deficiency nuclear type 6
Identifier: MONDO:0014194
